Organism: Drosophila melanogaster
Source: FlyEnrichr library GO Biological Process GeneRIF Predicted zscore
Set type: genes predicted for the term from their co-expression with genes already linked to it

Genes (19):
Sym pav Spc105R pcm feo Rbf BubR1 Bap170 Hira nito Nup154 Sas-4 pds5 mus101 Nup358 woc asp rig msk

Gene set: C-terminal protein amino acid modification (GO:0018410)
